# apoptotic process involved in endocardial cushion morphogenesis

Organism: Homo sapiens
Source: Gene Ontology annotations
Aspect: biological process
Evidence codes: ISS sequence or structural similarity

Any apoptotic process that contributes to the shaping of an endocardial cushion. The endocardial cushion is a specialized region of mesenchymal cells that will give rise to the heart septa and valves.

Shown not to apply (1):
- BMP4 (bone morphogenetic protein 4): involved in, ISS

Identifier: GO:0003277
Parent terms: is a apoptotic process involved in heart morphogenesis; part of endocardial cushion morphogenesis
